Organism: Danio rerio
Source: ZFIN single-gene phenotypes, by affected structure or process
Aspect: zebrafish anatomy

Genes whose perturbation gives this phenotype (2):
- abhd12 (abhydrolase domain containing 12, lysophospholipase): (morphology) WT + MO3-abhd12 ZDB-PUB-161129-6
- pcdh19 (protocadherin 19): (increased amount) WT + CRISPR6-pcdh19 + CRISPR7-pcdh19 ZDB-PUB-220424-28; (decreased amount) pcdh19<zf3560/zf3560> ZDB-PUB-220424-28; (decreased amount) pcdh19<zf3559/zf3559> ZDB-PUB-220424-28

Phenotype: retinotectal tract
Portion of optic tract that innervates the optic tectum.
Identifier: ZFA:0005864
Parent terms: is a white matter; part of optic tract
